# Congenital amputation

Organism: Homo sapiens
Source: Enrichr library Rare Diseases AutoRIF Gene Lists
Set type: genes associated with a disease
Resource: https://amp.pharm.mssm.edu/geneshot/

Genes (60):
PIP, COIL, BMP2, IGHMBP2, KY, FAS, MTHFR, POMC, RAN, BAD, VIT, TGFB1, KARS1, MARS1, ABCA12, CYP1B1, MIP, SMAD3, NTRK3, LBP, POR, MPZ, BCR, PMP22, CAST,
KIN, PALM, FGF23, ATR, MYOC, PDGFB, MFN2, LMNA, C5, NGF, BDNF, CAPS, FGF2, ARC, MSC, CARS1, SKI, FLNA, VIP, TTPA, PAX6, MKI67, GDNF, SACS, HBA1,
PITX2, FOXC1, STH, UBC, HERC2, EGR2, NF1, NES, CFD, ETV6
